Organism: Homo sapiens
Source: ChEA3 tissue library, other lower GI
Content: genes co-expressed with the factor in samples of this tissue

Co-expressed genes (300):
SF3B1, CEP95, FAN1, ZNF700, DMTF1, NPEPPS, YTHDC2, GPBP1, DDHD2, ZC3H11A, CLK4, USP33, RBL2, MON2, N4BP2L2, HACE1, TENT2, RGPD6, MARCHF7, CAPN7, SLC35A5, ZMYM2, ZSCAN30, HBP1, MARCHF6,
SMAD4, VPS36, ZNF17, ZNF655, DHX15, NHLRC2, SNX14, MBTD1, TRAPPC8, PPM1A, MFN1, TASOR, ZNF75D, OGT, ZNF207, PCF11, SPAG9, PDCD6IP, RASA1, HNRNPLL, RELCH, VPS54, SOS1, ALG13, DDX17,
PAXBP1, ZNF12, PRPF39, ZFP62, PPP4R3A, UHRF2, ZNF441, FBXO3, BTBD1, BRAF, ZNF638, LATS1, MAP4K3, SNX13, ATAD2B, PUM2, SACM1L, LTN1, UBE3A, PAN3, RASA2, RC3H2, ZNF33A, WWP1, PPP6R3,
NCKAP1, PHF10, PDS5A, GPCPD1, FBXL3, ZBTB1, AP1G1, CHUK, AGO4, FHIP2A, RCOR3, CRBN, NCBP1, SP3, TPP2, WDR48, RANBP2, ZNF514, ARFGEF1, KLHL7, FEZ2, DIS3, TRPM7, ATG5, ZDHHC21,
TRAPPC11, C2CD5, ZNF780B, OGA, UBE4A, DYRK1A, BRWD1, BRWD3, MTMR10, PCMTD1, MATR3, SCFD1, RABGGTB, ANKRD10, WDR11, STXBP3, COG3, SENP6, ATXN7, SMCHD1, RB1CC1, IQCB1, HECTD1, INTS6L, KDM7A,
FNTA, PPIP5K2, NUP58, IREB2, ZNF33B, ATP2C1, NKTR, RBM26, MKLN1, MED13, NUDT13, EPS15, CPSF6, CD46, CLOCK, KANSL1L, BROX, PGBD2, MYSM1, EFCAB13, GNPTAB, CHD1, ZNF654, PTAR1, SLC25A24,
ZNF776, ZNF841, KDM3A, HP1BP3, CH17-258A22.4, ANGEL2, NFYA, TIA1, UBA6, ZNF180, ALG10B, PAFAH1B1, PLEKHA8, RICTOR, FNBP1L, RNF138, MAP3K2, ODR4, DLG1, ZNF736, ZNF24, PIK3C3, DCLRE1A, PKN2, ZBTB11,
XPO4, MED23, INTS8, CEP120, PTCD3, TRIM33, ATF2, PPP4R3B, RC3H1, RCHY1, CREBZF, AQR, UBA5, ARHGAP42, ITCH, CCDC50, BNIP2, GRSF1, RPRD1A, ZNF782, OPA1, MAP3K7, TBK1, TMEM168, ZNF248,
FBXO11, UBA3, KLHL9, TRAPPC13, PDE7A, XPO1, PHKB, ZBTB44, AC024560.3, KLHL12, FBXO38, SOS2, IPO8, NSD3, MINDY3, ZFAND4, ZDHHC6, UBR3, TAS2R5, PHC3, TNKS2, NUP50, FAM111A, ZNF510, WDR26,
RSPRY1, ZC3H7A, AKAP11, HERC4, SMC6, CCNC, TOP2B, SECISBP2, AGPS, RALGAPB, LAMTOR3, TAS2R20, KTN1, LEMD3, DDX3X, ZFP28, CUL3, NUP160, ZFYVE16, MAPK8, ZNF41, USPL1, ARHGAP12, ZDHHC17, CASD1,
ZZZ3, PAPOLA, ZNF84, PJA2, FBXW2, SMARCAD1, SS18, CDH12P2, PPP3CB, CDK13, EFCAB7, ZNF45, SHLD2, ZNF37BP, SLC35A1, OSBPL9, MFSD8, PTBP3, STRN, ZNG1A, USP45, UBTD2, CEP43, SLC30A9, MTUS1,
ZNF28, AFF4, DZIP3, ZMYND11, RBM12B, ATOSA, CBR4, THOC1, TMEM65, PIK3C2A, ZBTB41, PTBP2, SLC25A46, CCNT2, POLR2B, ATR, CSDE1, KCTD9, MAP2K4, HECTD2, FAR1, TAS2R14, HEATR5B, LONRF1, SCYL2

Transcription factor: ZNF224 (zinc finger protein 224)
